Organism: Homo sapiens
Source: ChEA3, ENCODE ChIP-seq library
Content: genes bound by the factor in one ENCODE ChIP-seq experiment

Putative targets (1542):
AASDHPPT ABCA17P ABCC12 ABHD17A ABHD5 ABHD8 ABR ABT1 ACAD10 ACADS ACP6 ACSF3 ACTR6 ACYP1 ADAM28 ADAP1 ADGRF3 ADGRG5 ADHFE1 ADIPOR2 ADM ADNP2 ADPRS ADSL AFF4
AGPS AKR1B15 ALAD ALAS1 ALDH4A1 ALDOA ALG10 ALG14 ALKBH3 AMD1 AMDHD2 AMOT AMZ2 AMZ2P1 ANAPC16 ANGPTL6 ANKEF1 ANKMY2 ANKRD13C ANKRD18DP ANKRD52 ANKRD54 ANKS1A ANO9 AP1AR
AP1M1 AP2A2 AP2M1 AP5M1 APBB3 APEX1 APLP2 APOBEC3B APOBEC3C APOL1 AQR ARCN1 AREL1 ARFGAP2 ARFRP1 ARHGAP11A ARHGAP18 ARHGAP25 ARL2 ARL2-SNX15 ARL6IP1 ARL6IP5 ARMCX6 ARSG ARV1
ASNSD1 ASTE1 ATF6B ATG10 ATG12 ATG14 ATG2A ATG4D ATL3 ATN1 ATP1A1-AS1 ATP5PD ATP6AP1 ATP6V0C ATP6V1C1 ATP6V1E1 ATP6V1G1 ATR ATRN ATXN2 ATXN7 AVEN AVPI1 B3GNT6 B4GALNT1
B4GALT4 BAIAP2 BAK1 BAP1 BATF2 BBS1 BBS10 BBS5 BBX BCAS2 BCL2L2 BCL2L2-PABPN1 BCL7A BCLAF1 BFAR BHLHE40 BICRA BIN3 BIRC5 BLNK BMS1P4 BNIP3L BOLA1 BRD3OS BRMS1
BSCL2 BTBD2 BTD BYSL C1D C1QL4 C1RL C5AR1 CAD CALM1 CALM2 CAMK4 CANT1 CAPN1 CAPN7 CARS1 CASC3 CASP8AP2 CASP9 CASS4 CATSPER2P1 CATSPERG CC2D1A CCDC102B CCDC117
CCDC126 CCDC136 CCDC138 CCDC148 CCDC15 CCDC150 CCDC152 CCDC24 CCDC25 CCDC34 CCDC43 CCDC51 CCDC66 CCDC7 CCDC71 CCL3 CCNB1 CCNB1IP1 CCNJ CCP110 CCR4 CCR6 CCSER1 CCT3 CCT5
CCZ1 CCZ1B CD19 CD28 CD46 CD6 CD68 CD86 CDC20 CDC26 CDC27 CDC37L1 CDC42 CDC5L CDC73 CDCA5 CDK1 CDK11A CDK11B CDK12 CDK16 CDK5RAP2 CDK5RAP3 CDKAL1 CDKL3
CDKN3 CDNF CDYL2 CEBPZ CELF1 CENPE CENPF CENPH CENPK CENPL CENPW CEP162 CEP164 CEP170 CEP19 CEP20 CEP41 CEP76 CERT1 CES2 CFAP43 CFAP53 CFHR4 CFP CHAF1B
CHCHD1 CHD2 CHD8 CHMP2A CHMP2B CIAO1 CIAO2B CIAO3 CIBAR1-DT CILP2 CIP2A CISD1 CISD3 CITED4 CLDN1 CLEC17A CLEC4A CLEC7A CLK2 CLN6 CLNS1A CLTA CLTB CMA1 CMAS
CNDP2 CNEP1R1 CNIH4 CNOT4 CNPY4 COA3 COA4 COA5 COIL COLGALT2 COMMD4 COMMD9 COMTD1 COPB1 COPB2 COPG2 COPS9 COQ10B COQ5 CORO1B COX10 COX6B1 COX8A CPSF6 CPSF7
CRBN CRLF2 CRY1 CRYBB2P1 CSF2 CSF2RB CSNK1G3 CSNK2A1 CTDSP2 CTNNBL1 CTSW CTU2 CUL2 CUL9 CWC15 CWC25 CWF19L1 CWF19L2 CYB5A CYB5B CYB5R2 CYB5R5 CYLD CYP4V2 CYTH2
CYTH4 DARS2 DBI DCAF5 DCAF6 DCAKD DCDC1 DCP2 DCTD DCTN2 DCTN5 DCUN1D5 DCXR DDX10 DDX17 DDX19B DDX20 DDX31 DDX47 DDX51 DDX59 DENND10P1 DENND1A DENND2C DENR
DFFA DGAT1 DGKA DGKE DGKH DGKI DGUOK DHRS13 DHRS4L1 DHX35 DHX37 DHX38 DHX57 DIAPH2 DIAPH3 DNAI3 DNAJA2 DNAJA3 DNAJC1 DNAJC11 DNAJC17 DNAJC24 DNAJC30 DNAJC9 DNAL1
DNAL4 DNMT3A DOCK8 DOP1A DPH1 DPH2 DPYD DRC2 DRG2 DTD1 DTNA DUS2 DYNC1H1 DYNC1LI1 DYNLL1 DZANK1 E2F8 EARS2 EBLN3P EDF1 EEFSEC EHD3 EID1 EID2 EID3
EIF2B1 EIF2S2 EIF3M EIF6 EIPR1 ELAC2 ELOC ELP4 EMB EMC2 EMC3 EMC4 EMG1 EML5 EMP3 ENPP4 ENTR1 ENTREP3 EPB41 EPSTI1 ERAP1 ERBB2 ERICH1 ERMAP ERP44
ERRFI1 ESCO2 ETV7 EVI2A EVI2B EXD3 EXOC2 EXOC5 EXOC6B EXOSC1 EXOSC3 EXOSC4 EXOSC6 FADD FAHD1 FAM120AOS FAM151B FAM168B FAM171A2 FAM174B FAM86C1P FAM86FP FAM86HP FAN1 FANCD2
FANCM FARSB FASTKD4 FAU FBN1 FBXL13 FBXO10 FBXO11 FBXO24 FBXO28 FBXO32 FBXO34 FBXO43 FBXW9 FCGR2A FCHO2 FCRL2 FDPS FDX1 FDX2 FIBP FKBP1A FKBP1A-SDCBP2 FKBP8 FKBPL
FKTN FLT3 FLT3LG FLVCR1-DT FN3KRP FOS FOSL1 FOXRED1 FOXRED2 FRA10AC1 FRG1 FRMD8 FRS2 FSIP1 FYRD1 GADD45A GARS1 GATC GBF1 GCC1 GEMIN2 GEMIN8 GET1 GFM1 GFOD3P
GGA1 GGH GHRL GIMAP1 GIMAP1-GIMAP5 GIN1 GLB1L GLCCI1 GLI4 GLMN GLRX3 GMFB GMPPA GNA11 GNA15 GNAI3 GNAL GNB1 GNPAT GNPDA1 GNPTG GORAB GOSR1 GOT2 GPALPP1
GPAM GPATCH3 GPATCH4 GPBP1 GPD1L GPR171 GPR180 GPS1 GRB2 GRPEL2 GSPT2 GSTM1 GTF2H3 GTF2H5 GTF3C6 GTPBP10 GTSF1 GUF1 GUK1 GUSBP1 GXYLT1 GZMA H2AC25 H2AC7 H2AJ
H2BC11 H2BC18 H2BC8 H3C4 H6PD HAT1 HAUS1 HAUS4 HAUS5 HAVCR2 HAX1 HBS1L HDHD2 HDX HEATR5B HIF1AN HIGD1A HINFP HLA-DQA1 HM13 HNRNPA0 HNRNPF HNRNPUL1 HPS4 HPS5
HS2ST1 HSBP1 HSCB HSD11B1 HSD17B10 HSD17B11 HSF2 HSPA2 HSPA5 HTT-AS HYCC1 HYCC2 HYI IAH1 ICAM2 ICAM3 IDO1 IFFO1 IFI16 IFI30 IFI44L IFI6 IFITM1 IFNA2 IFRD2
IFT122 IFT46 IFT56 IKBIP IKZF5 IL10 IL12A IL12RB1 IL12RB2 IL13 IL15 IL2RA IL2RB IL6R ING4 INO80B INO80B-WBP1 INPP5B INTS5 INTS6L INTS8 IQGAP3 IRAG2 IRAK1BP1 IRF3
ITCH ITFG1 ITGAM JADE1 JMJD4 JMJD8 JPX KANK3 KAT2B KAZALD1 KCTD17 KDELR1 KDM4A KDM4D KDM5B KHDC4 KIAA1586 KIAA2013 KIF11 KIF13B KIF20B KIF21A KIF6 KIR3DX1 KIZ
KLF12 KLF5 KLHDC1 KLHDC3 KLHL17 KLHL23 KMT5B KNL1 KPNA2 KRIT1 KRR1 KXD1 L3MBTL2 LACC1 LACTB LACTB2 LARS1 LARS2 LAS1L LAX1 LDHA LDLR LEMD2 LENG8 LENG9
LEO1 LGALS12 LHPP LIG4 LIMK2 LINC00114 LINC00235 LINC00240 LINC00265 LINC00426 LIPH LMLN LPGAT1 LRGUK LRRC47 LRRC49 LRRC8B LRRK2 LRRTM3 LSM7 LSS LTV1 LUC7L3 LXN LY9
LYAR LYRM7 MAF1 MAGOH MAN1A1 MAN1A2 MANSC1 MAP3K13 MAP3K14 MAP3K7 MAP7D1 MAPKBP1 MAPT MARCHF8 MARS1 MARVELD2 MAST4 MATCAP1 MAU2 MBD2 MBD4 MBD5 MBNL3 MCPH1 MCU
MDS2 MEAK7 MECR MED1 MED11 MED16 MED25 MED27 MED30 METTL14 METTL18 METTL2A METTL4 MFNG MGAT4B MICU3 MIGA1 MIMS1 MIR1322 MIR148A MIR196A1 MIR2110 MIR301B MIR3175 MIR3190
MIR320A MIR365A MIR4437 MIR4453 MIR4658 MIR484 MIR589 MIR658 MIS18A MIS18BP1 MLYCD MNS1 MOB1A MOB3A MOCS2 MOGS MON1B MON2 MORC2-AS1 MREG MRM1 MRPL2 MRPL22 MRPL30 MRPL38
MRPL41 MRPL49 MRPL9 MRPS10 MRPS15 MRPS17 MRPS18A MRPS2 MRPS23 MRPS25 MRPS27 MRPS31 MRPS35 MS4A7 MSH6 MSRB2 MTERF1 MTHFD2L MTHFR MTRF1 MYCBP MYO18A NAA16 NAA60 NAPA
NAPB NARS1 NAT9 NBR2 NCAPG NCAPH2 NCKAP1L NCKIPSD NDC80 NDE1 NDUFA1 NDUFA11 NDUFA12 NDUFA6 NDUFAB1 NDUFB3 NDUFB6 NDUFB7 NDUFB8 NDUFV1 NDUFV3 NEK6 NELFA NEMF NEMP1
NEU1 NFAT5 NFE2L1 NFKB1 NGRN NHLRC1 NHP2 NIBAN3 NIF3L1 NIPAL1 NIPSNAP3B NIT2 NKTR NLRC3 NME1 NME1-NME2 NOC2L NOC3L NOL6 NOP10 NOSIP NPHP1 NPRL3 NQO1 NR1H2
NRF1 NRM NSA2 NSMCE1 NSMCE2 NSRP1 NSUN6 NTHL1 NUDT5 NUF2 NUFIP1 NUP107 NUP133 NUP160 NUP43 NUSAP1 OAZ2 OCIAD2 OCRL OGFOD2 OGFR OGG1 OLA1 OMA1 OPA1
OR2L13 ORC3 ORMDL2 OS9 OSBPL7 OSR2 OTUD3 OTUD6B OTUD7B P2RY1 P2RY11 P2RY14 PABIR1 PABPC1L PABPC4 PAFAH1B3 PAFAH2 PAG1 PALB2 PALS2 PANX1 PARL PARP1 PARS2 PASK
PBK PCMT1 PCNX2 PCSK4 PCYT1A PDCD7 PDE4A PDHB PDIA3 PDS5A PDZD11 PELI1 PEMT PET117 PEX1 PEX19 PFDN4 PFDN5 PFKFB3 PGAP1 PGBD1 PGBD4 PGS1 PHB2 PHF20
PIGK PIGL PIGN PIGT PIH1D2 PIK3R4 PIK3R5 PIM2 PITPNA PKD2 PKIA PKIG PKNOX1 PLAC8 PLAU PLBD2 PLD3 PLEK PLEKHA1 PLEKHF2 PLIN2 PLPBP PLXNB2 PMPCA PMS2
PMS2P3 POC1A POFUT1 POLDIP2 POLE POLE4 POLQ POLR1F POLR2B POLR2C POLR2F POLR2J POLR2J3 POLR2J4 POLR2K POLR3C POLR3D POM121C POP5 POU2AF1 PPAT PPDPF PPIB PPIE PPP1CC
PPP1R15B PPP2CB PPP3CC PRAF2 PRAME PRDM1 PRDX2 PRELID3A PRF1 PRIMPOL PRKCSH PRKN PRKX PROSER1 PRPF3 PRPF31 PRPF39 PRPSAP1 PRSS30P PRXL2B PSMA3-AS1 PSMB4 PSMB6 PSMB7 PSMC1
PSMD13 PSMD6 PSMD9 PSMG1 PSMG3-AS1 PSPH PSTPIP1 PTCRA PTPDC1 PTPMT1 PTRH2 PUM1 PURPL PWP2 QPCTL QSOX2 RAB10 RAB11A RAB28 RAB33B RAB5C RAB6A RABEPK RABGAP1 RABGGTA
RABL2A RABL2B RACK1 RAD54L RAMAC RAP2C RASAL2 RASGRP1 RASGRP4 RB1 RBBP9 RBM19 RBM45 RBM5 RCN2 REEP5 REL REPS1 RERE REXO2 RFX5 RGPD8 RGS1 RHOT2 RIDA
RINL RMDN3 RNASEH2A RNF10 RNF114 RNF121 RNF139 RNF166 RNF216 RNF26 RNF32 RNGTT RNPC3 RNU11 RP9 RP9P RPAP2 RPF2 RPGR RPL21 RPL21P28 RPL22 RPL23AP7 RPL24 RPL34
RPL35A RPL38 RPN1 RPRD1B RPRD2 RPS10 RPS10-NUDT3 RPS19 RPS23 RPS26 RPS27 RPS6 RPS7 RPSA RPTOR RPUSD2 RRM1 RRN3 RRP1 RRP7A RRP7BP RSL1D1 RSL24D1 RSU1 RWDD2A
RWDD3 SAMSN1 SAP30BP SAR1A SAR1B SASH3 SAT1 SCFD1 SCLT1 SCLY SCML2 SCNM1 SCRN2 SDAD1 SDC1 SDCBP SDHAF1 SDHAP3 SDR42E1 SEC22B SEC23IP SEC63 SELENOS SEMA7A SENP2
SEPTIN7 SEPTIN7P2 SETD1B SETDB1 SETX SFXN4 SGF29 SGO2 SGTA SH2D2A SH3GL1 SHPRH SIKE1 SIPA1L3 SIRT4 SKA1 SKAP1 SLA2 SLC16A11 SLC16A3 SLC17A9 SLC20A2 SLC25A15 SLC25A16 SLC25A20
SLC25A25 SLC25A37 SLC25A46 SLC2A3 SLC30A5 SLC35A2 SLC36A1 SLC37A3 SLC39A11 SLC39A9 SLC49A4 SLC50A1 SLC66A2 SLC7A5P2 SLC9D1 SLCO4C1 SMAD5 SMAP2 SMARCD2 SMC6 SMG8 SMIM26 SMU1 SMUG1 SMYD3
SMYD5 SNAPC1 SNAPC5 SNAPIN SNHG1 SNIP1 SNORD1B SNORD53 SNRNP40 SNRNP48 SNRPA1 SNX3 SNX32 SOCS1 SOCS2 SOD2 SOX9 SPA17 SPAG16 SPATA24 SPATA4 SPC24 SPC25 SPHK2 SPIN2B
SPIN3 SPPL2B SPRYD4 SPRYD7 SPSB2 SPTLC1 SPTLC2 SQLE SQOR SREBF1 SRF SRP14 SRP19 SRPK1 SRPRA SRRD SRRM3 SRSF10 SRSF11 SRSF6 SS18L1 SS18L2 SSRP1 STAG3L4 STAP1
STAT2 STEAP1 STK11IP STK36 STK38 STOM STOML1 STOML2 STRADA STRAP STRIP1 STX18-AS1 STYX SULF2 SUPT3H SUPT5H SURF4 SWAP70 SWI5 SYAP1 SYP SYS1 SYS1-DBNDD2 TACO1 TAF13
TAF2 TAF5 TAX1BP3 TBC1D12 TBC1D14 TBC1D19 TBC1D23 TBC1D7 TBCE TBK1 TC2N TCEA1 TCTN1 TEFM TERF1 TERF2 TESMIN TGIF1 THAP9 THOC2 THSD1P1 THYN1 TIGD4 TIMM17A TIMM22
TIMM44 TIMMDC1 TIMP1 TINF2 TJAP1 TK1 TLE3 TM7SF2 TMC4 TMCC2 TMCO6 TMED7 TMED7-TICAM2 TMEM101 TMEM107 TMEM126A TMEM129 TMEM14B TMEM150B TMEM161A TMEM208 TMEM35B TMEM39B TMEM45A TMOD1
TMPO TMSB15B TNFAIP8 TNFRSF13B TNFRSF17 TNFRSF18 TNFRSF19 TNFRSF21 TNFSF8 TNKS TOB2P1 TOP3B TOR1A TOR1AIP2 TOR1B TP53INP2 TP53TG1 TPR TPRKB TRAPPC2 TRAPPC2L TRAPPC4 TRAPPC8 TRIAP1 TRIM32
TRIM37 TRIM56 TRIM62 TRIP4 TRIP6 TRMT10B TRMT2A TRMT6 TSC22D4 TSG101 TSN TSPAN31 TSPYL2 TSTD1 TTC1 TTC21B TTF1 TUBA1C TUBG2 TUFM TXLNB TXNRD1 TXNRD2 TYSND1 TYW1B
U2AF1 U2AF2 U2SURP UBE2B UBE2C UBE2D1 UBE2F UBE2F-SCLY UBE2G2 UBE2J2 UBE2L3 UBE2T UBE2V1 UBE2V2 UBE3D UBL7 UBR1 UBXN1 UCHL3 UFSP2 UHRF1 ULK2 ULK3 UNC50 UNC79
UNC93B1 UPF1 UQCRFS1 UQCRQ URM1 USO1 USP14 USP18 USP21 USP34 USP39 USP8 UTP20 UTP25 UTP6 VAMP4 VAV2 VBP1 VCAM1 VCL VCPKMT VIRMA VMA21 VMP1 VPREB3
VPS13B VPS13C VPS25 VPS26C VPS29 VPS33B VPS37B VPS39 VPS41 VRK1 VRK3 VTA1 VTRNA1-2 VTRNA1-3 WASHC2C WASHC2EP WASHC5 WBP11 WDFY1 WDFY2 WDPCP WDR13 WDR24 WDR33 WDR35
WDR44 WDR53 WDR70 WDR73 WDR82 WDR83OS WDR89 WDR93 WRAP73 XBP1 XKR8 XPNPEP1 XPO7 XRCC2 XRCC3 XRCC4 XYLB YKT6 YLPM1 YRDC YTHDC2 YWHAB YWHAEP7 ZBBX ZBED11
ZBTB3 ZBTB33 ZBTB4 ZBTB49 ZBTB5 ZC2HC1C ZCCHC4 ZCCHC8 ZDHHC13 ZDHHC24 ZDHHC5 ZDHHC9 ZFP41 ZFP69B ZFYVE1 ZFYVE9 ZKSCAN1 ZKSCAN4 ZMAT2 ZNF121 ZNF132 ZNF14 ZNF141 ZNF155 ZNF169
ZNF17 ZNF174 ZNF182 ZNF197 ZNF205 ZNF222 ZNF227 ZNF239 ZNF256 ZNF266 ZNF268 ZNF282 ZNF284 ZNF317 ZNF322 ZNF324 ZNF324B ZNF326 ZNF331 ZNF346 ZNF35 ZNF354A ZNF354B ZNF395 ZNF408
ZNF416 ZNF417 ZNF419 ZNF438 ZNF44 ZNF45 ZNF451 ZNF460 ZNF461 ZNF468 ZNF470 ZNF484 ZNF493 ZNF502 ZNF518B ZNF519 ZNF527 ZNF528 ZNF530 ZNF557 ZNF562 ZNF564 ZNF579 ZNF586 ZNF594
ZNF611 ZNF616 ZNF620 ZNF622 ZNF628 ZNF660 ZNF674 ZNF684 ZNF696 ZNF7 ZNF700 ZNF749 ZNF761 ZNF765 ZNF767P ZNF770 ZNF772 ZNF773 ZNF776 ZNF781 ZNF788P ZNF791 ZNF808 ZNF816 ZNF816-ZNF321P
ZNF83 ZNF836 ZNF843 ZNF844 ZNF850 ZNF862 ZNF875 ZNF890P ZNF91 ZRANB3 ZRSR2 ZSCAN12 ZSCAN16 ZSCAN2 ZSCAN21 ZSCAN23 ZWINT

Experiment (factor, cell type, genome): RUNX3 GM12878 HG19
